POU1F1 (Homo sapiens): relations recorded in MSigDB transcription factor motif sets

POU1F1 controls expression of ACVR1; ADAMTS5; ADAMTSL1; ADCYAP1; ADGRL1; ANK3; ANKMY2; ANKS1B; AP1G2; APBB1; AQP3; ARHGAP44; ARMC6; ASF1A; ASIC2; ASPN; ATP1B1; ATRNL1; BACE2; BAIAP2L2; BAZ1A; BCAR3; BCL11A; BDNF; BEND4.
POU1F1 controls expression of BMP4; BNC2; BRAF; BZW2; C12orf42; C12orf50; C12orf57; C1QTNF6; C1orf122; CACNA1D; CACNG2; CADM1; CALCR; CARTPT; CASK; CASQ2; CAST; CCDC122; CCDC33; CCDC71L; CCDC8; CCDC91; CCIN; CCND1; CD68.
POU1F1 controls expression of CDC42EP3; CDIN1; CEP120; CHD2; CHN2; CHRNA10; CITED2; CLEC18C; CLRN1; CNTN6; CNTNAP4; CNTNAP5; COL13A1; COMMD10; CPEB4; CPNE1; CREB5; CRIM1; CSAD; CSH1; CSH2; CSHL1; CSMD3; CSRNP3; CYFIP2.
POU1F1 controls expression of CYP46A1; DAZL; DCDC1; DCHS1; DCX; DIAPH1; DICER1; DIO2; DLG2; DLGAP4; DLST; DLX1; DMD; DOCK7; DPYD; DRG1; DSCAM; DUSP6; DUSP9; EBF2; EHF; EIF2B3; EIF4A1; EIF4E; ELAVL2.
POU1F1 controls expression of ELAVL4; ELMOD1; ELOA2; EN1; EN2; ENTPD1; EPHA7; EPO; ERG; ESRRG; ETV5; EYA1; FAM50A; FAM53B; FAP; FBXW7; FCHSD1; FEZ1; FGF12; FGF13; FGF7; FGF9; FGFR3; FHDC1; FLRT3.
POU1F1 controls expression of FMNL1; FOXD3; FOXO4; FOXP2; FXR1; FZD8; GAB2; GAP43; GATA6; GBX2; GDI1; GH1; GNAO1; GORAB; GPC3; GPR88; GPX1; GRK6; GTPBP1; HDAC9; HESX1; HHIP; HIVEP1; HMCES; HOXA2.
POU1F1 controls expression of HOXA3; HOXA4; HOXA5; HOXA9; HOXB3; HOXB5; HOXB6; HOXB8; HOXB9; HOXC6; HOXD10; HOXD3; HPN; HTR2C; IARS1; IBSP; ID3; IGSF9B; IKZF2; IL1RAPL1; IL21; IL3; IL5; INHBA; INO80D.
POU1F1 controls expression of INPPL1; ITGA8; JADE2; JADE3; JAG1; JAKMIP2; JUNB; KCTD8; KIAA0825; KLHL13; KRT20; KRT28; KRT9; KRTAP13-1; KTN1; LDB2; LGI2; LHX6; LIN28A; LINC00052; LINC01565; LMNA; LMO3; LRRFIP2; LUC7L3.
POU1F1 controls expression of MACROH2A2; MAFF; MANF; MAP2; MAP3K13; MAP3K20; MAPK9; MARCKS; MBNL2; MEIS1; MEIS2; MEPCE; MKS1; MPPED2; MRPL17; MRPS12; MRPS18B; MRPS23; MSANTD2; MTF2; MUSK; MXD4; MYBPC1; MYH2; MYL1.
POU1F1 controls expression of MYO15A; MYO18A; MYO1C; NAALADL2; NANOS1; NEUROD6; NEUROG1; NGLY1; NHLH1; NIPBL; NLK; NOG; NPHP4; NPM3; NPR3; NRP1; NSG2; NSMCE3; OLFM4; OLIG3; OPCML; OSBPL7; OTP; OTUD7B; OTX2.
POU1F1 controls expression of PAX2; PAX6; PCDH18; PCDHGB7; PCF11; PCSK5; PDE2A; PDLIM5; PDZRN4; PGAP3; PHACTR3; PHOX2B; PI4KA; PIAS1; PIK3R3; PITX2; PKP4; PLAG1; PMCH; PMCHL1; POU2F1; POU3F4; PPOX; PPP1R10; PPP1R14C.
POU1F1 controls expression of PPP2R2B; PRDM8; PRDX5; PRIMA1; PRKAA1; PRKAG1; PRKCH; PRL [PMID 9426156]; PRR11; PRR34; PRSS35; PSMD1; PTCH2; PTHLH; PTPRD; PURA; QRFP; R3HDM2; RBFOX2; RBM39; RELCH; RGS1; RHEBL1; RHOD; RIPK4.
POU1F1 controls expression of RLIM; RNF213; ROGDI; RORA; RORB; RRAGA; RTN3; RTN4; RTN4RL1; RUNX1; SALL1; SALL3; SAMD12; SARS2; SCN3A; SEMA3A; SEMA7A; SEPHS1; SERTAD4; SESN3; SGK3; SIX1; SKA2; SKIL; SKP1.
POU1F1 controls expression of SLC25A26; SLC26A8; SLC37A2; SLC39A13; SLC7A8; SLITRK1; SLITRK2; SLITRK4; SMAD1; SMPX; SOBP; SOX12; SOX14; SOX4; SP6; SPAG5; SPRYD3; SPTB; SRSF7; ST13P4; ST3GAL5; STAC2; STK32C; STK40; STMN2.
POU1F1 controls expression of STOML2; SUGP2; SWT1; SYT12; SYT14P1; SYT16; TAS2R7; TBC1D21; TBR1; TCEAL8; TDRD5; TEAD1; TENM1; TENT4B; TFAP2D; THBS2; THRA; TIAL1; TLE3; TMCC2; TMEM126B; TMEM74B; TMIE; TMTC1; TMTC2.
POU1F1 controls expression of TP63; TPH2; TPM1; TRAPPC14; TRMT112; TRMT1L; TRPM8; TRPS1; TSHB; TSHZ2; TWIST1; TYRO3; UBE2K; UBE2Z; UBE4B; UHRF1; USP25; USP9X; VAMP3; VCPKMT; VGF; VGLL4; VKORC1L1; WBP1; WDR73.
POU1F1 controls expression of WNT11; WNT8B; XKRX; YRDC; ZBTB18; ZBTB9; ZCWPW1; ZDHHC23; ZFHX3; ZHX1; ZIC1; ZIC2; ZIC4; ZIC5; ZKSCAN4; ZMIZ1; ZNF384; ZNF385B; ZNF423; ZNF521; ZNF579; ZNF593; ZNF654; ZNFX1.
POU1F1 has its expression controlled by LEF1; POU3F2.